Organism: Homo sapiens
Source: DSigDB
Evidence: ChEMBL activity

Targets (6):
- CYP3A4 (cytochrome P450 family 3 subfamily A member 4): AC50 12589.2 nM; Potency 12589.3 nM
- ROCK2 (Rho associated coiled-coil containing protein kinase 2)
- PRKACB (protein kinase cAMP-activated catalytic subunit beta)
- PRKACA (protein kinase cAMP-activated catalytic subunit alpha): AC50 1558.0 nM
- CYP2D6 (cytochrome P450 family 2 subfamily D member 6 (gene/pseudogene)): AC50 199.53 nM; Potency 199.5 nM
- PRKX (protein kinase cAMP-dependent X-linked catalytic subunit)

Compound: AT 877
